# TWIST1 (twist family bHLH transcription factor 1)

Organism: Homo sapiens
Source: ChEA3 tissue library, liver
Content: genes co-expressed with the factor in samples of this tissue

Co-expressed genes (300):
CCN4, FBXO32, GFPT2, ITGA10, XYLT1, CLMP, PRRX1, MMP2, CDH13, PHF21A, DCN, STON1, IBSP, TMSB4XP8, HTRA3, BRINP1, IGFBP5, TIMP1, DNAH10, LIMS4, TMEM119, P4HA3, STAC2, CSNK1E, ADAMTS2,
RHOQ, CLEC11A, ADAMTS7, COL6A2, CHST1, GAS1, GPR173, ADAM12, CEMIP, TGFBI, SYN2, HMGN1P13, PDZRN3, PI15, COL6A3, LEP, GPC4, ZFP37, CHSY1, ALX4, BGN, ADARB1, BRF2, ANTXR1, EHD2,
POSTN, SH3PXD2B, HILPDA, GRM3, CYTH3, PPP1R18, INHBA, SULF1, FMNL3, HSPB2, DMP1, CFAP96, GGTLC4P, ARHGEF19, RASL11B, MEDAG, ANGPTL4, TIPE3, DDIT4, ENO2, SPOCK3, SPARC, NOTCH3, CHI3L2, LEF1,
TNFAIP6, MROH9, WDR86, VSIG8, HAS1, MXRA7, RFX8, SPRR2D, KCNK2, IL24, ADPRHL1, MMP3, MMP14, STC1, OLAH, ROBO3, SNAI1, PPP1R14C, KIRREL1, THBS2, FAP, MEPE, LORICRIN, HAS2, ITGA5,
IER3, SMG6, KLKP1, RP11-304F15.5, CACNB1, CYBRD1, ERMN, RAB23, PMS2CL, GEM, LRRC4C, TIMP4, CSF3, H2BW2, CACNA1I, SLC39A13, CDRT15P2, RP11-973N13.5, ZEB1, ISM1, KLF17, SP7, OR7E154P, CDH11, ELN,
PODNL1, TTC4P1, METRNL, RIIAD1, PCDHB15, PCSK2, HSPG2, ADM, METTL16, NAV1, SMAD6, TNC, PTX4, JCAD, ARHGAP1, COL8A1, COL16A1, SPRED3, LRRC10B, HECA, LAMP5, WFIKKN2, MYBPH, SMAD7, DLG4,
CTD-2367A17.1, NFATC4, SLAMF8, MEIS3, RP11-627D16.2, PDGFRA, OSBPL5, KRTAP6-2, CH17-164J11.1, GPX8, TXLNB, RP11-375A20.1, RPSAP52, RP11-124G5.2, WDR47, ADAMTS4, APCDD1, FIBIN, PMP22, RCN3, ARID5B, SPRR2C, AOC2, LDLRAD3, RHOJ,
DDX24, KLF7, HRH1, RRAGC, IGFBP6, TMEM184B, LMCD1, CIMIP2B, LL0XNC01-240C2.1, GALNT15, LCA5, PTPN1, METTL9, POPDC1, CHN1, AC072052.7, WDR41, BNIP3P41, PANX3, A4GALT, TFPI2, STK38L, RP11-155G14.5, NBL1, COL11A2,
GPR161, PGM5, INSC, BCL2L2, RASD2, CYP4F35P, AC016727.3, DEPP1, SYNDIG1, ABR, AC000041.10, TSPAN5, ATG13, COPS8, COL6A1, PLCB4, LIPI, NRP2, RIPPLY2, NRCAM, LCN1, ISLR, CCNQP3, NRXN2, NUDT11,
MRC2, TMEM87A, IL1A, MXRA8, PDGFB, LIX1, GNB3, DKK2, CADPS, LAYN, RP11-540B6.3, ARHGAP44, SPOCK1, CREB3L1, COL15A1, MEX3B, SERINC3, SOST, CFAP36, JAM2, NPR3, ACAN, EFEMP2, GDNF, MAML2,
APOD, EVA1B, HTR7, RBFOX2, DNAJB5, BCL6, SLC9A5, POLR3D, FGF20, RXFP3, AKT3, CYP4F34P, PDLIM4, STC2, PAPPA, FKBP7, SERPINE2, CELF3, ITGA8, MUCL1, HOXC4, RHCG, EMP1, HAPLN3, ARL10,
RNF112, PCOLCE, LHX6, CFAP58, PTPRG, SGIP1, RASSF8, GARIN5B, VIM, LAMA2, TRPC1, COL4A1, DDR2, TMEM132C, EN1, SHOX2, BHLHE41, CBX6, SCUBE3, S1PR3, POPDC3, ITGA11, DCHS2, AC063976.7, HTRA1
